Organism: Homo sapiens
Source: Enrichr library Rare Diseases AutoRIF ARCHS4 Predictions
Set type: genes associated with a disease
Resource: https://amp.pharm.mssm.edu/geneshot/

Genes (200):
XPO6, TYK2, TEP1, LILRB2, R3HDM4, GLT1D1, GMIP, PILRA, STK40, LILRA6, CYTH4, EFHD2, ACSL1, SHKBP1, HLA-A, CAMTA2, MGAT1, ITPKB, WDTC1, P2RY13, ARHGAP45, TCIRG1, DOK3, AP5B1, RASGRP4,
SPI1, FMNL1, SLC45A4, SLC38A10, HCK, SMAP2, STXBP2, ARHGEF2, PPM1F, ST3GAL4, MITF, C5AR1, RPS6KA1, FGR, FBRS, TNFRSF10C, NCF2, TEKTIP1, ARHGEF11, EML3, EHBP1L1, YPEL3, TNFRSF14, ADAM8, TYRP1,
PNPLA6, GPR143, TYR, FAM53B, KLF13, WAS, HRH2, KCNAB2, GRN, MAN2B1, MMP25, MAP3K11, TFE3, SH3BP5L, BCL3, MED15, PACSIN2, PARP10, ADGRE5, ARHGEF1, GRK2, ADGRG3, GRK6, ANXA11, PMEL,
ITGAX, ATG16L2, HLA-B, DAB2, PXN, SIPA1, SIGLEC5, ELF4, MYO9B, SIRPA, CLCN7, PPP1R9B, PPM1M, CTSA, OGFR, NCF1, MVP, CSK, TOM1, ARHGAP27, SBNO2, LRP10, NFAM1, RIN3, VASP,
FMN1, TLN1, TLR2, TPP1, CSF2RB, SH3BP1, SIGLEC9, HLA-C, CFP, GAK, TNFRSF1B, HLA-E, MYO1F, IL17RA, ABCA7, PLEKHM2, KCNQ1, NBEAL2, GNAI2, NADK, AP5Z1, VSIR, USF2, ABCD1, IGF2R,
TGFB1, LRCH4, OSCAR, MAP3K3, PPP1R18, LRRC25, MLANA, PLCB2, NCF1B, WIPF1, THEMIS2, CIC, SLC24A5, STAT6, ZYX, EXOC3, SIRPB1, ZSWIM8, PTAFR, ARRB2, TYMP, MAPKAPK2, FURIN, ARHGAP30, SLC12A9,
ITM2B, FRAT1, FKBP8, HK3, DYSF, FOXO4, WDR81, ASAH1, PLEKHO2, ARHGAP4, LILRB3, RHOG, CDC42SE1, GPSM3, PHC2, BCL6, ZDHHC18, TNFRSF1A, NUCB1, RARA, CEACAM3, NIBAN1, TLR8, DNM2, TMEM127,
NCF4, SLC45A2, PRKCD, ITPK1, TECPR2, TRAPPC14, CTDSP1, PACS1, ABTB1, APOBR, STAT5B, PPP1R12C, PTPRJ, ALOX5, TBC1D2B, FPR1, SUN2, RXRA, SECTM1, ARAP1, PLXNC1, LYN, ZNF865, TMEM140, TMBIM1

Gene list: Piebaldism
